Organism: Homo sapiens
Source: Enrichr library BioPlex 2017
Set type: proteins that physically interact with the named protein or belong to its complex
Resource: http://bioplex.hms.harvard.edu/

Genes (22):
DGCR8, FGF3, FGF8, H1-6, MECP2, NIFK, NOL12, NOP53, PDGFB, PPAN, RBM34, RBM4, RPL14, RPL18, RPL18A, RPS14, RRP8, SYNCRIP, ZBTB48, ZNF2, ZNF512, ZNF692

Gene set: DDX54
